Organism: Drosophila melanogaster
Source: Gene Ontology annotations
Aspect: molecular function
Evidence codes: IBA biological aspect of ancestor; IEA electronic annotation; IPI physical interaction

Genes annotated directly (6):
- CG31391 (uncharacterized protein): enables, IEA
- Sbf (SET domain binding factor): enables, IPI with mtm PMID:22648168
- CanB2 (Calcineurin B2): enables, IBA
- CG31467 (uncharacterized protein): enables, IEA
- CG14689 (uncharacterized protein): enables, IEA
- CanB (Calcineurin B): enables, IBA

Further genes annotated to more specific terms (32):
- Ankle2 (Ankle2)
- arm (armadillo)
- CG13994 (uncharacterized protein)
- CG31244 (uncharacterized protein)
- CG31457 (uncharacterized protein)
- CG3632 (uncharacterized protein)
- CG42748 (uncharacterized protein)
- CG5026 (uncharacterized protein)
- CG7029 (uncharacterized protein)
- CG9933 (uncharacterized protein)
- ckn (caskin)
- corolla (corolla)
- ec (echinus)
- fmt (fiery mountain)
- Gbs-70E (Glycogen binding subunit 70E)
- Gbs-76A (Glycogen binding subunit 76A)
- I-2 (Inhibitor-2)
- I-3 (Inhibitor-3)
- mars (mars)
- MYPT-75D
- neb (nebbish)
- NiPp1
- Nop17l (Nop17 like)
- pico (pico)
- PNUTS
- Ppi1
- PPP1R15
- Sara (Smad anchor for receptor activation)
- Spindly (spindly)
- trx (trithorax)
- ZAP3 (ZAP3)
- Zasp66 (Z band alternatively spliced PDZ-motif protein 66)

GO term: phosphatase binding
Binding to a phosphatase.
Identifier: GO:0019902
Parent terms: is a enzyme binding
Child terms with annotated genes: protein phosphatase binding (32)
